PD225940
Homo sapiens, Probes & Drugs

Targets (10):
- ASF1A (anti-silencing function 1A histone chaperone): biochemical pActivity 6.22
- MITF (melanocyte inducing transcription factor): cellular pActivity 5.03
- L3MBTL1 (L3MBTL histone methyl-lysine binding protein 1): biochemical pActivity 4.5
- RORC (RAR related orphan receptor C): biochemical pActivity 5.38
- SKA: biochemical pActivity 5.94
- M1AAP: biochemical pActivity 5.1
- MAPT (microtubule associated protein tau): biochemical pActivity 4.55
- KMT2A (lysine methyltransferase 2A): biochemical pActivity 4.6
- KDM4E (lysine demethylase 4E): biochemical pActivity 4.55
- MEN1 (menin 1): biochemical pActivity 4.6
